GO term: BMP receptor activity
Species: Homo sapiens
Database: Gene Ontology annotations
Description: Combining with a member of the bone morphogenetic protein (BMP) family, and transmitting a signal across the plasma membrane to initiate a change in cell activity.
Identifier: GO:0098821
Parent terms: is a transmembrane receptor protein serine/threonine kinase activity
Aspect: molecular function
Evidence codes: IDA direct assay; IEA electronic annotation; IGI genetic interaction; IMP mutant phenotype; ISS sequence or structural similarity

Genes annotated directly (8):
- HJV (hemojuvelin BMP co-receptor): contributes to, IDA PMID:16604073
- ACVR2A (activin A receptor type 2A): enables, ISS; IEA
- ACVR1 (activin A receptor type 1): enables, IDA PMID:12065756; IEA
- BMPR2 (bone morphogenetic protein receptor type 2): enables, ISS; IEA
- BMPR1B (bone morphogenetic protein receptor type 1B): enables, IDA PMID:12065756; IEA
- SOSTDC1 (sclerostin domain containing 1): enables, IDA PMID:15020244
- BMPR1A (bone morphogenetic protein receptor type 1A): enables, IDA PMID:12065756; ISS; IEA
- ACVRL1 (activin A receptor like type 1): enables, IDA PMID:12065756; IMP PMID:26176610; IGI with GDF2 (has input GDF2) PMID:32082362; IEA
